Organism: Macaca mulatta
Source: Gene Ontology annotations
Aspect: biological process
Evidence codes: IEA electronic annotation

Genes annotated directly (1):
- MALT1 (MALT1 paracaspase): involved in, IEA

Further genes annotated to more specific terms (176):
ANKRD17, GALNT2, IL1B, ITGB2, LBP, COLEC10, VAMP7, CD1E, ANXA1, A0A5F8A6E2, TRIM6, CYRIB, PTPN22, IL33, CD1A, IL1R1, IL12B, IL17A, MAMU-F, PIK3C3, F2RL1, KLRK1, SPI1, C3, RASGRP1,
IL23A, NLRP3, HMCES, IL21, SLAMF6, SCIMP, PVR, PHB1, TNFSF12, CD74, LOC106998081, CADM1, SIRT1, MAP3K7, SEMA7A, MAD2L2, KLK3, KMT5C, LOC100426197, CD7, PLA2G3, DNAJB9, TFRC, DHX58, PRKCZ,
KLRD1, NXPE3, CD244, TRAF2, TP53BP1, SOCS5, RARA, ZBTB1, PLA2G5, AP1G1, MSH2, CD226, CD81, DDX60, IL5, SNX4, SLC22A13, H9H2Y6, PTPRC, MZB1, PRKAA1, B2M, A0A5F7Z919, FZD5, KLRC2,
LOC694341, LOC712405, IL40, TGFB1, FGR, CCR2, YWHAG, LOC106995452, PAXIP1, INAVA, DDRGK1, WNT5A, MAMU-DMA, MR1, FBXO38, MAMU-E, RSAD2, LOC720132, LOC694135, CD1C, RASGRP4, DDX1, LOC719702, STAP1, AZGP1,
TNFSF13, TICAM1, ITGAM, DHX36, TNFRSF14, RBP4, MAMU-DRA, H9H333, DENND1B, MYO18A, CFHR5, BRD2, FCN3, TLR9, CD1B, CLNK, PMS2, DDX21, TYROBP, FFAR2, TREM2, TBX21, SASH3, PGC, CFP,
MLH1, IL18, NOD2, VAMP8, PCK1, HK1, LOC114678803, IRF5, IL18R1, CD46, SPHK2, ALLC, CD1D, SHLD1, LAPTM5, IL4, PLCG2, MBL2, F6S178, RIF1, EP300, KIT, CD160, IL17F, CD177,
LOC714190, COLEC11, STX7, NECTIN2, IL12A, TRAF6, IL6, LOC708732, XBP1, OPA1, IL13, EPHB2, CLEC7A, NCR3, A0A5F8AGU7, LACC1, NR4A3, MAMU-A3, LOC694372, CRTAM, KLRC1, LOC694600, LOC694466, FADD, ZP3,
LOC694076

GO term: positive regulation of immune effector process
Any process that activates or increases the frequency, rate, or extent of an immune effector process.
Identifier: GO:0002699
Synonyms: up regulation of immune effector process; up-regulation of immune effector process; upregulation of immune effector process
Parent terms: is a positive regulation of immune system process; is a regulation of immune effector process
Regulates: positively regulates immune effector process
Child terms with annotated genes: positive regulation of production of molecular mediator of immune response (85); positive regulation of leukocyte mediated immunity (108); positive regulation of mast cell activation involved in immune response (1); positive regulation of leukocyte degranulation (13); positive regulation of memory T cell differentiation (4); positive regulation of T-helper 1 cell differentiation (2); positive regulation of T-helper 2 cell differentiation (4); positive regulation of complement activation (6); positive regulation of respiratory burst involved in inflammatory response (1); positive regulation of immune complex clearance by monocytes and macrophages (2); positive regulation of plasma cell differentiation (2); positive regulation of MDA-5 signaling pathway (3); positive regulation of opsonization (7); positive regulation of T-helper 17 cell differentiation (6); positive regulation of T cell activation via T cell receptor contact with antigen bound to MHC molecule on antigen presenting cell (2)
